Organism: Homo sapiens
Source: DGIdb

Targets (4):
- AR (androgen receptor): DTC
- RXRA (retinoid X receptor alpha): DTC
- NFE2L2 (NFE2 like bZIP transcription factor 2): DTC
- NR1H4 (nuclear receptor subfamily 1 group H member 4): DTC

Compound: TRIBUTYLCHLOROSTANNANE
